# TG(16:1(9Z)/18:3(9Z,12Z,15Z)/20:2n6)

Organism: Homo sapiens
Source: Harmonizome dataset HMDB Metabolites of Enzymes
Set type: metabolite
Association: protein-metabolite associations by manual literature curation
Measurement: association by literature curation

Genes (34):
LIPE, DGAT2, LPL, CEL, CPT1A, LIPC, PLB1, APOE, LIPF, LIPG, LIPA, APOC3, SLC27A1, P4HB, APOA1, MTTP, PNPLA4, DGAT1, PNLIP, PNLIPRP2, CPT1B, MOGAT2, APOB, MOGAT3, CETP,
MOGAT1, APOA5, CPT2, CD36, MGLL, PNLIPRP1, CES1, PNPLA3, APOA4

Link: http://www.hmdb.ca/metabolites/HMDB48928
